TG(14:1(9Z)/20:5(5Z,8Z,11Z,14Z,17Z)/20:2n6)
Homo sapiens, Harmonizome dataset HMDB Metabolites of Enzymes

Link: http://www.hmdb.ca/metabolites/HMDB48332
Set type: metabolite
Association: protein-metabolite associations by manual literature curation
Measurement: association by literature curation

Genes (34):
- APOA1 (apolipoprotein A1)
- APOA4 (apolipoprotein A4)
- APOA5 (apolipoprotein A5)
- APOB (apolipoprotein B)
- APOC3 (apolipoprotein C3)
- APOE (apolipoprotein E)
- CD36 (CD36 molecule (CD36 blood group))
- CEL (carboxyl ester lipase)
- CES1 (carboxylesterase 1)
- CETP (cholesteryl ester transfer protein)
- CPT1A (carnitine palmitoyltransferase 1A)
- CPT1B (carnitine palmitoyltransferase 1B)
- CPT2 (carnitine palmitoyltransferase 2)
- DGAT1 (diacylglycerol O-acyltransferase 1)
- DGAT2 (diacylglycerol O-acyltransferase 2)
- LIPA (lipase A, lysosomal acid type)
- LIPC (lipase C, hepatic type)
- LIPE (lipase E, hormone sensitive type)
- LIPF (lipase F, gastric type)
- LIPG (lipase G, endothelial type)
- LPL (lipoprotein lipase)
- MGLL (monoglyceride lipase)
- MOGAT1 (monoacylglycerol O-acyltransferase 1)
- MOGAT2 (monoacylglycerol O-acyltransferase 2)
- MOGAT3 (monoacylglycerol O-acyltransferase 3)
- MTTP (microsomal triglyceride transfer protein)
- P4HB (prolyl 4-hydroxylase subunit beta)
- PLB1 (phospholipase B1)
- PNLIP (pancreatic lipase)
- PNLIPRP1 (pancreatic lipase related protein 1)
- PNLIPRP2 (pancreatic lipase related protein 2 (gene/pseudogene))
- PNPLA3 (patatin like domain 3, 1-acylglycerol-3-phosphate O-acyltransferase)
- PNPLA4 (patatin like domain 4, phospholipase and triacylglycerol lipase)
- SLC27A1 (solute carrier family 27 member 1)
